Organism: Saccharomyces cerevisiae S288C
Source: Gene Ontology annotations
Aspect: biological process
Evidence codes: IGI genetic interaction; IMP mutant phenotype

Genes annotated directly (1):
- CDC7 (serine/threonine protein kinase CDC7): involved in, IGI with SPO11, MCD1, REC8 PMID:19013276; IMP PMID:19013276

GO term: positive regulation of spindle attachment to meiosis I kinetochore
Any process that activates or increases the frequency, rate or extent of attachment of spindle microtubules to kinetochore involved in homologous chromosome segregation.
Identifier: GO:1904968
Synonyms: positive regulation of attachment of spindle microtubules to kinetochore involved in homologous chromosome segregation; positive regulation of attachment of spindle microtubules to kinetochore involved in meiosis I; positive regulation of monopolar attachment; positive regulation of sister kinetochore mono-orientation; up regulation of attachment of spindle microtubules to kinetochore involved in homologous chromosome segregation; up regulation of attachment of spindle microtubules to kinetochore involved in meiosis I
Parent terms: is a positive regulation of attachment of spindle microtubules to kinetochore; is a regulation of spindle attachment to meiosis I kinetochore; is a positive regulation of reproductive process
Regulates: positively regulates spindle attachment to meiosis I kinetochore
